Organism: Homo sapiens
Source: Harmonizome dataset DisGeNET Gene-Disease Associations
Set type: disease
Association: gene-disease associations curated from genetic association studies
Measurement: genetic association by data aggregation from genome-wide association and other genetic association studies

Genes (68):
- IFIT1 (interferon induced protein with tetratricopeptide repeats 1)
- HPGDS (hematopoietic prostaglandin D synthase)
- SLC26A3 (solute carrier family 26 member 3)
- GBF1 (golgi brefeldin A resistant guanine nucleotide exchange factor 1)
- IK (IK cytokine)
- TLR4 (toll like receptor 4)
- HFM1 (helicase for meiosis 1)
- TLR3 (toll like receptor 3)
- NCKIPSD (NCK interacting protein with SH3 domain)
- RIPK1 (receptor interacting serine/threonine kinase 1)
- F10 (coagulation factor X)
- EXT1 (exostosin glycosyltransferase 1)
- SLCO1A2 (solute carrier organic anion transporter family member 1A2)
- TNF (tumor necrosis factor)
- HLA-DRB1 (major histocompatibility complex, class II, DR beta 1)
- ITGAL (integrin subunit alpha L)
- BRD2 (bromodomain containing 2)
- APOA4 (apolipoprotein A4)
- APOE (apolipoprotein E)
- ROBO3 (roundabout guidance receptor 3)
- AHI1 (Abelson helper integration site 1)
- CCDC88A (coiled-coil and HOOK domain protein 88A)
- F2 (coagulation factor II, thrombin)
- GPT (glutamic--pyruvic transaminase)
- PLAAT4 (phospholipase A and acyltransferase 4)
- HSPG2 (heparan sulfate proteoglycan 2)
- ISG15 (ISG15 ubiquitin like modifier)
- EGFR (epidermal growth factor receptor)
- AMBP (alpha-1-microglobulin/bikunin precursor)
- IL6 (interleukin 6)
- PPIA (peptidylprolyl isomerase A)
- RBM45 (RNA binding motif protein 45)
- ITGA3 (integrin subunit alpha 3)
- PGR (progesterone receptor)
- NR4A3 (nuclear receptor subfamily 4 group A member 3)
- IFNG (interferon gamma)
- ASZ1 (ankyrin repeat, SAM and basic leucine zipper domain containing 1)
- IRF3 (interferon regulatory factor 3)
- ALB (albumin)
- IFNB1 (interferon beta 1)
- CYP1A1 (cytochrome P450 family 1 subfamily A member 1)
- ABCB1 (ATP binding cassette subfamily B member 1)
- HOXC5 (homeobox C5)
- SLCO6A1 (solute carrier organic anion transporter family member 6A1)
- BST2 (bone marrow stromal cell antigen 2)
- IFNL1 (interferon lambda 1)
- RIGI (RNA sensor RIG-I)
- IFNL3 (interferon lambda 3)
- CPVL (carboxypeptidase vitellogenic like)
- RAF1 (Raf-1 proto-oncogene, serine/threonine kinase)
- PSAP (prosaposin)
- SIRPA (signal regulatory protein alpha)
- FARP2 (FERM, ARH/RhoGEF and pleckstrin domain protein 2)
- TGFB1 (transforming growth factor beta 1)
- P4HB (prolyl 4-hydroxylase subunit beta)
- STAT3 (signal transducer and activator of transcription 3)
- CHN1 (chimerin 1)
- TMEM134 (transmembrane protein 134)
- TNFRSF8 (TNF receptor superfamily member 8)
- IFIH1 (interferon induced with helicase C domain 1)
- TSG101 (tumor susceptibility 101)
- XRCC1 (X-ray repair cross complementing 1)
- HSPA5 (heat shock protein family A (Hsp70) member 5)
- CD83 (CD83 molecule)
- DYRK3 (dual specificity tyrosine phosphorylation regulated kinase 3)
- GSTK1 (glutathione S-transferase kappa 1)
- IL10 (interleukin 10)
- VHLL (VHL like)

Set: Hepatitis E
A viral infectious disease that results_in inflammation located_in liver, has_material_basis_in Hepatitis E virus, which is transmitted_by ingestion of contaminated food. The infection has_symptom fever, has_symptom fatigue, has_symptom loss of appetite, has_symptom nausea, has_symptom vomiting, has_symptom abdominal pain, has_symptom clay-colored bowel movements, has_symptom dark urine, has_symptom joint pain, and has_symptom jaundice. (Human Disease Ontology, DOID_4411)
Link: https://www.disgenet.org/browser/0/1/0/C0085293
